IgG4-related disease
Homo sapiens, Alliance of Genome Resources disease annotations

An autoimmune disease that is characterized by tumefactive lesions, a dense lymphoplasmacytic infiltrate rich in IgG4-positive plasma cells, storiform fibrosis, obliterative phlebitis, autoimmune pancreatitis, and sometimes elevated serum IgG4 levels affecting various organs.

Identifier: DOID:0080356
Parent terms: is a autoimmune disease
Evidence codes: IEA electronic annotation; IEP expression pattern

Associated genes (2):
- LAT (linker for activation of T cells): implicated via orthology, IEA based on Lat (Mmu)
- IL32 (interleukin 32): marker, IEP PMID:26375328
